neuron development
Mus musculus, miEAA, miRPathDB GO Biological process mature

microRNAs (4):
mmu-miR-1949, mmu-miR-27a-5p, mmu-miR-3058-5p, mmu-miR-3062-5p
